MP_ABNORMAL_PANCREAS_WEIGHT
Mus musculus, MSigDB 2026.2.Mm, Mammalian Phenotype Ontology

anomaly in the average weight of the organ that secretes pancreatic juice into the duodenum and secretes glucagon and insulin into the bloodstream

Exact source: MP:0009107

Members (18):
- Ogt (O-linked N-acetylglucosamine (GlcNAc) transferase (UDP-N-acetylglucosamine:polypeptide-N-acetylglucosaminyl transferase))
- Agtr2 (angiotensin II receptor, type 2)
- Gcg (glucagon)
- Hnf1a (HNF1 homeobox A)
- E2f1 (E2F transcription factor 1)
- Sik3 (SIK family kinase 3)
- Epgn (epithelial mitogen)
- Oprm1 (opioid receptor, mu 1)
- Wdr13 (WD repeat domain 13)
- Gcgr (glucagon receptor)
- Pdx1 (pancreatic and duodenal homeobox 1)
- Ctrb1 (chymotrypsinogen B1)
- Lep (leptin)
- Prss3b (serine protease 3B)
- Grb10 (growth factor receptor bound protein 10)
- Slc2a2 (solute carrier family 2 (facilitated glucose transporter), member 2)
- Cpa1 (carboxypeptidase A1, pancreatic)
- Col5a3 (collagen, type V, alpha 3)
